Set: CONGENITAL STATIONARY NIGHT BLINDNESS
Species: Homo sapiens
Database: Enrichr library ClinVar 2025
Set type: genes associated with a disease
Resource: https://www.ncbi.nlm.nih.gov/clinvar/

Genes (11):
CACNA1F, GNAT1, GNB3, GPR179, GRM6, NYX, RDH5, RLBP1, SLC24A1, TRPM1, USH2A
